positive regulation of renal albumin absorption
Rattus norvegicus, Gene Ontology annotations

Any process that activates or increases the frequency, rate or extent of renal albumin absorption.

Identifier: GO:2000534
Parent terms: is a positive regulation of multicellular organismal process; is a regulation of renal albumin absorption
Regulates: positively regulates renal albumin absorption
Aspect: biological process
Evidence codes: ISO sequence orthology

Genes annotated directly (1):
- Adipoq (adiponectin, C1Q and collagen domain containing): involved in, ISO
